GO term: structural constituent of chromatin
Species: Candidozyma auris
Database: Gene Ontology annotations
Description: The action of a molecule that contributes to the structural integrity of chromatin.
Identifier: GO:0030527
Parent terms: is a structural molecule activity
Aspect: molecular function
Evidence codes: IEA electronic annotation

Genes annotated directly: enables, IEA (9):
- B9J08_000855
- B9J08_003369
- B9J08_004754
- B9J08_005144
- B9J08_003368
- B9J08_002073
- B9J08_003996
- B9J08_005145
- B9J08_002072
